Organism: Mus musculus
Source: miEAA, GO Annotations indirect mature

microRNAs (55):
- mmu-miR-106b-5p
- mmu-miR-124-3p
- mmu-miR-124-5p
- mmu-miR-129-5p
- mmu-miR-146a-5p
- mmu-miR-15a-5p
- mmu-miR-16-5p
- mmu-miR-17-5p
- mmu-miR-181a-5p
- mmu-miR-1929-5p
- mmu-miR-1958
- mmu-miR-199b-3p
- mmu-miR-1a-3p
- mmu-miR-20a-5p
- mmu-miR-212-5p
- mmu-miR-219a-5p
- mmu-miR-223-3p
- mmu-miR-23b-3p
- mmu-miR-26a-5p
- mmu-miR-297b-3p
- mmu-miR-297c-3p
- mmu-miR-324-3p
- mmu-miR-329-3p
- mmu-miR-34a-3p
- mmu-miR-34a-5p
- mmu-miR-34b-5p
- mmu-miR-34c-5p
- mmu-miR-3572-3p
- mmu-miR-362-3p
- mmu-miR-362-5p
- mmu-miR-425-5p
- mmu-miR-466a-3p
- mmu-miR-466d-3p
- mmu-miR-466e-3p
- mmu-miR-466f-3p
- mmu-miR-466i-3p
- mmu-miR-466n-3p
- mmu-miR-466q
- mmu-miR-467b-3p
- mmu-miR-467c-3p
- mmu-miR-467d-3p
- mmu-miR-467e-3p
- mmu-miR-467f
- mmu-miR-467g
- mmu-miR-471-3p
- mmu-miR-488-3p
- mmu-miR-541-5p
- mmu-miR-568
- mmu-miR-669c-3p
- mmu-miR-669m-3p
- mmu-miR-7013-3p
- mmu-miR-7217-5p
- mmu-miR-758-3p
- mmu-miR-7b-5p
- mmu-miR-9-5p

microRNA set: inner ear auditory receptor cell differentiation (GO:0042491)
